Derlin-1-VIMP complex (GO:0036502)
Homo sapiens, miEAA, GO Annotations indirect mature

microRNAs (30):
hsa-miR-26b-5p, hsa-miR-1295b-5p, hsa-miR-448, hsa-miR-30a-5p, hsa-miR-3194-3p, hsa-miR-551b-3p, hsa-miR-5591-5p, hsa-miR-551a, hsa-miR-4804-5p, hsa-miR-1225-3p, hsa-miR-4300, hsa-miR-27b-3p, hsa-miR-1912-3p, hsa-miR-6726-5p, hsa-miR-139-5p, hsa-miR-6769a-3p, hsa-miR-27a-3p, hsa-miR-19b-3p, hsa-miR-93-3p, hsa-miR-3692-5p, hsa-miR-6071, hsa-miR-5691, hsa-miR-920, hsa-miR-21-5p, hsa-miR-184,
hsa-miR-6771-3p, hsa-miR-4749-3p, hsa-miR-6805-3p, hsa-miR-6728-3p, hsa-miR-558
